Compound: QX 222
Species: Homo sapiens
Database: Probes & Drugs

Targets (7):
- CYP1A2 (cytochrome P450 family 1 subfamily A member 2): biochemical pActivity 4.4
- NFKB1 (nuclear factor kappa B subunit 1): biochemical pActivity 4.95
- MEN1 (menin 1): biochemical pActivity 4.4
- KMT2A (lysine methyltransferase 2A): biochemical pActivity 4.4
- CYP2C19 (cytochrome P450 family 2 subfamily C member 19): biochemical pActivity 4.8
- CHRM1 (cholinergic receptor muscarinic 1): biochemical pActivity 6.45
- CYP2C9 (cytochrome P450 family 2 subfamily C member 9): biochemical pActivity 4.4
